# lateral head epidermis

Organism: Drosophila melanogaster
Source: Alliance of Genome Resources curated wild-type expression

The epidermis of the lateral region of the embryonic head.

Genes expressed here (13):
- Dll (Distal-less): (embryonic stage 8, RNA in situ); (embryonic stage 7, RNA in situ)
- egr (eiger): (embryonic stage 16, RNA in situ); (embryonic stage 14, RNA in situ); 2 more
- Aldh-III (Aldehyde dehydrogenase type III): (embryonic stage 14, RNA in situ); (embryonic stage 16, RNA in situ); 2 more
- Lac (Lachesin): (embryonic stage 8, RNA in situ); (embryonic stage 7, RNA in situ)
- Tb (Tubby): (embryonic stage 16, RNA in situ); (embryonic stage 13, RNA in situ); 2 more
- CG42342 (uncharacterized protein): (embryonic stage 7, RNA in situ); (embryonic stage 8, RNA in situ)
- dan (distal antenna): (embryonic stage 8, RNA in situ); (embryonic stage 7, RNA in situ)
- Obp56a (Odorant-binding protein 56a): (embryonic stage 16, RNA in situ); (embryonic stage 14, RNA in situ); 2 more
- ems (empty spiracles): (embryonic stage 13, RNA in situ); (embryonic stage 16, RNA in situ); 2 more
- lov (jim lovell): (embryonic stage 8, RNA in situ); (embryonic stage 7, RNA in situ)
- Ance (Angiotensin converting enzyme): (embryonic stage 15, RNA in situ) PMID:11731450
- ed (echinoid): (embryonic stage 13, RNA in situ); (embryonic stage 15, RNA in situ); 2 more
- Meltrin (meltrin): (embryonic stage 8, RNA in situ); (embryonic stage 7, RNA in situ)

Identifier: FBbt:00105220
Parent terms: is a epidermis; is a anterior ectoderm derivative; part of embryonic dorsal pouch
